Organism: Candida tropicalis MYA-3404
Source: Gene Ontology annotations
Aspect: biological process
Evidence codes: IEA electronic annotation

Genes annotated directly: acts upstream of or within, IEA (5):
CTRG_05269, CTRG_00456, CTRG_02336, CTRG_02606, CTRG_00286

GO term: phospholipid translocation
The movement of a phospholipid molecule from one leaflet of a membrane bilayer to the opposite leaflet.
Identifier: GO:0045332
Parent terms: is a phospholipid transport; is a lipid translocation
